Gene list: olfactory learning (GO:0008355)
Species: Caenorhabditis elegans
Database: WormEnrichr library Coexpression Predicted GO Biological Process 2018
Set type: genes predicted for the term from their co-expression with genes already linked to it

Genes (200):
aex-6, unc-58, mapk-15, tyra-3, gcy-23, unc-64, nlp-1, glc-3, npr-16, snt-7, snt-3, abts-3, unc-18, ckk-1, mgl-2, M03C11.1, twk-29, ceh-14, dgk-1, sta-1, plc-1, mec-4, egl-36, ubc-21, tbc-18,
pdfr-1, sulp-1, cha-1, rimb-1, acy-2, lgc-39, mec-7, unc-103, kvs-1, mec-18, unc-31, unc-25, lgc-41, egl-10, bug-1, ser-3, cpna-5, ubc-17, daf-5, ccb-1, lgc-46, npr-26, ncx-5, ptp-3, marc-5,
dkf-2, mod-5, lgc-38, cal-4, mec-1, amt-3, lron-14, eat-4, gpa-14, egl-2, gar-1, gbb-1, pde-3, lite-1, acr-5, lad-2, mod-1, cfi-1, lgc-10, cka-2, egl-21, npr-27, olrn-1, npr-3, kcnl-2,
nlp-14, mgl-3, madd-4, nhr-6, tmc-1, glr-3, gnrr-4, lgc-58, rbf-1, ceh-24, npr-18, gar-2, hif-1, ncx-4, unc-41, unc-7, trk-1, tyra-2, tpa-1, gcy-18, gpa-3, dop-2, klu-2, dop-5, npr-4,
nca-2, cmk-1, rga-6, rgs-3, lgc-57, dop-1, egl-23, unc-9, daf-37, sol-1, rab-3, scd-2, camt-1, lgc-30, K09E9.4, slo-2, unc-2, twk-17, egl-3, dop-3, lgc-56, unc-104, unc-13, gcy-8, ser-2,
kcc-2, cccp-1, jnk-1, npr-1, tom-1, slo-1, flp-7, K11H12.9, dyn-1, gpcp-1, cwp-5, gbb-2, ser-7, irk-1, che-12, snt-4, egl-8, cpna-4, syd-1, gcy-15, lin-14, aat-5, tbc-16, kin-1, clip-1,
flp-1, unc-73, unc-10, odr-3, gpa-7, npr-28, pde-4, ser-4, unc-80, lin-2, glr-5, amt-2, snet-1, flp-9, aex-3, cho-1, grk-2, acr-2, trp-2, lgc-50, cat-1, tag-180, unc-36, dop-6, F54C9.7,
flp-18, egl-47, ptl-1, unc-77, snn-1, unc-14, lgc-4, trp-1, glr-1, qui-1, F10E7.9, ckr-2, cab-1, pag-3, pde-1, sbt-1, ida-1, cdka-1, twk-39, F21D12.3, tbc-8, unc-17, rab-37, unc-79, acr-19
